Organism: Rattus norvegicus
Source: Alliance of Genome Resources disease annotations
Evidence codes: IEA electronic annotation

Associated genes (1):
- Anks6 (ankyrin repeat and sterile alpha motif domain containing 6): implicated via orthology, IEA based on ANKS6 (Hsa)

Disease: nephronophthisis 16
A nephronophthisis that has material basis in homozygous mutation in the ANKS6 gene on chromosome 9q22.
Identifier: DOID:0111124
Synonyms: ANKS6-RELATED CONDITION; NPHP16
Parent terms: is a nephronophthisis
